glucose-1,6-bisphosphate synthase activity
Homo sapiens, Gene Ontology annotations

Catalysis of the reaction: 3-phospho-D-glyceroyl phosphate + alpha-D-glucose 1-phosphate = 3-phospho-D-glycerate + alpha-D-glucose 1,6-bisphosphate + H+.

Identifier: GO:0047933
Parent terms: is a kinase activity; is a phosphotransferase activity, alcohol group as acceptor
Aspect: molecular function
Evidence codes: EXP inferred from experiment; IBA biological aspect of ancestor; IDA direct assay; IEA electronic annotation; IMP mutant phenotype; TAS traceable author statement

Genes annotated directly (1):
- PGM2L1 (phosphoglucomutase 2 like 1): enables, IDA PMID:17804405; EXP PMID:18927083; IMP PMID:33979636; TAS; 2 more
